Gene set: CAKI2 KIDNEY
Species: Homo sapiens
Database: Enrichr library Cancer Cell Line Encyclopedia
Set type: genes highly expressed in a cancer cell line relative to other lines
Resource: https://portals.broadinstitute.org/ccle/home

Genes (158):
ACMSD, ACSM5, ADAMTS16, ADGRE1, ADGRG2, ADORA1, ADRA1B, AKR1E2, AMDHD2, ASCC1, ASTN1, ASTN2, ATRNL1, B3GALT5, B4GALNT2, BCO2, BEAN1, BHMT, BHMT2, BRINP2, C7orf57, C8orf34, CATSPER1, CCDC198, CCM2L,
CDH16, CDKL1, CFLAR-AS1, CIMIP2C, CLDN16, CLEC4E, CLSTN2, CLTRN, CNNM1, CST1, CST2, CST4, CST5, CYP4F11, DGKG, DNAH5, DNM2, DSCAML1, EWSAT1, FAM149A, FLYWCH1, GAL3ST1, GCKR, GGTLC1, GRIA4,
HCFC1R1, HHIPL2, HNF1B, HOGA1, HS3ST5, HS6ST3, HSD17B14, IGFN1, IHO1, ISM1, ITGAX, ITGB3, KCNJ16, KCNK3, KCP, KIAA0319, KRT20, KRT222, LAT, LDHC, LINC00488, LINC01588, LOC100147773, LOC100268168, LOC100422737,
LOC100505797, LOC100506059, LOC100506125, LOC100506226, LOC100506271, LOC100506385, LOC100506421, LOC100506498, LOC100652994, LOC283392, LOC285501, LRRC23, LRRC36, LRRN4, MAPK11, MAPRE3, MCU, METTL27, MIR1915HG, MRPS6, MSRB1, MYOCD, MYOM3, NEFL, NMUR2,
NR0B1, NR1H4, NRG3, NTNG2, OSGIN1, PAQR5, PAX8, PCSK5, PHOSPHO1, PLEKHH2, PLPPR5, POU3F3, POU5F1P3, PPM1N, PPP2R2C, PSORS1C3, PTCHD4, PURG, RAD21L1, RAI2, RAPGEF3, RDH10, RELN, RSPH14, SHH,
SHISA9, SIGLECL1, SLC17A3, SLC35F6, SLC47A2, SLC48A1, SLC4A4, SLC66A1LP, SLC6A6, SLCO4C1, SMPX, SMTNL2, SOD3, SPATA12, SPX, SRC, SST, STGC3, SULT1C2, TDP2, TERF1, TINAG, TLDC2, TMEM130, TMEM169,
TRIM55, UGT1A6, UNKL, UXS1, WDFY3-AS2, WSCD1, ZNF229, ZNF385D
